positive regulation of mast cell cytokine production
Canis lupus familiaris, Gene Ontology annotations

Any process that activates or increases the frequency, rate, or extent of mast cell cytokine production.

Identifier: GO:0032765
Synonyms: up regulation of mast cell cytokine production; up-regulation of mast cell cytokine production; upregulation of mast cell cytokine production
Parent terms: is a regulation of mast cell cytokine production; is a positive regulation of myeloid leukocyte cytokine production involved in immune response
Regulates: positively regulates mast cell cytokine production
Aspect: biological process
Evidence codes: IEA electronic annotation; ISS sequence or structural similarity

Genes annotated directly (2):
- KIT (KIT proto-oncogene, receptor tyrosine kinase): involved in, ISS; IEA
- NR4A3 (nuclear receptor subfamily 4 group A member 3): involved in, IEA
